# myoblast migration

Organism: Rattus norvegicus
Source: Gene Ontology annotations
Aspect: biological process
Evidence codes: IBA biological aspect of ancestor; IEA electronic annotation; ISO sequence orthology; ISS sequence or structural similarity

The orderly movement of a myoblast from one site to another, often during the development of a multicellular organism. A myoblast is a cell type that, by fusion with other myoblasts, gives rise to the myotubes that eventually develop into skeletal muscle fibers.

Genes annotated directly (4):
- Thbs4 (thrombospondin 4): involved in, ISO
- Rock1 (Rho-associated coiled-coil containing protein kinase 1): involved in, ISS; ISO
- Itgb1bp1 (integrin subunit beta 1 binding protein 1): involved in, ISO
- Megf10 (multiple EGF-like domains 10): involved in, IBA; IEA; ISO

Genes annotated directly: acts upstream of or within, ISO (6):
- Smo (smoothened, frizzled class receptor)
- Net1 (neuroepithelial cell transforming 1)
- Plekho1 (pleckstrin homology domain containing O1)
- Six4 (SIX homeobox 4)
- Six1 (SIX homeobox 1)
- Naca (nascent polypeptide associated complex subunit alpha)

Further genes annotated to more specific terms (4):
- Akirin1 (akirin 1)
- Anxa1 (annexin A1)
- Bin3 (bridging integrator 3)
- Mstn (myostatin)

Identifier: GO:0051451
Parent terms: is a muscle cell migration
Child terms with annotated genes: myoblast migration involved in skeletal muscle regeneration (4)
